# Medial preoptic nucleus, medial part

Organism: Mus musculus
Source: Enrichr library Allen Brain Atlas
Set type: genes expressed above or below the brain average in a brain structure
Resource: http://www.brain-map.org/

Up-regulated or higher (301):
Spint2, KIAA1024L, Hap1, Cyp26a1, Pou2f2, Pcsk1n, Erg, Rora, Ptpro, Rcn1, Odad4, Greb1, Tmem234, Rwdd2a, G6pc1, REG1B, Zcchc12, Rps16, Exoc3l2, Slc5a11, Lbx1, Psmb4, Arhgap36, Nts, Rpl19,
Or9a2, Nova1, SERPINA1, Grtp1, Akr1b10, Kcnk16, Dync2h1, Cadm1, Ddx39a, Gpr87, Rxfp3, Setdb1, Rasa4, Gclc, Frmpd2, Tmem176a, Efna5, Spcs2, Dhcr7, Elovl3, Podxl2, Pbx1, Peg10, Nr2f2, S100pbp,
E2f2, Acsl5, Npb, Hdac6, Hpcal1, Grb10, Adhfe1, Ripply3, Hand1, Hesx1, Degs2, Trpc5, Klhl15, Gnas, Zdbf2, Gnl3l, Otp, Glg1, Klhl36, Kprp, Snx33, Galr1, Gtf2h2, Awat1, Cnn2,
Lims2, Syt10, Rbm6, Sema4g, Blcap, Krt8, Asb4, Rps11, Eps8l1, Nlrp5, Nlrx1, Gpr101, Rpl3l, Ints8, Gabrq, Lfng, Mlc1, Hsd17b13, Dcxr, OR7C2, Alpi, Traf5, Vax1, Gal, Prmt2,
Pitpnm1, Ms4a5, Arhgap4, Zfhx3, Donson, Itih3, Cntnap4, Scg2, Rps7, Rrm1, Zfp57, Ptx3, Esr1, Shroom1, Utf1, Gjd4, Srsf2, Erp29, Rorb, Atp13a5, Igfbpl1, Calcr, Cnga4, Fcer1g, Dnajc11,
P3h3, C19ORF44, Gem, Myo15a, Lancl1, Fstl5, Gpld1, Rps12, Eri1, Fxyd6, Sdc4, Hoxa7, Surf4, Cav3, Sox2, Ctdsp1, Tex22, Slc67a1, Epm2aip1, Get1, Magel2, Grik1, Muc15, Pla2g10, Parp8,
C17ORF80, Arl4a, Usp24, Prkcsh, Eid2b, Maged1, Pgr, Sdc2, Stard4, Thbs3, Arhgap27, Atoh1, Ing5, Cxcl10, Anks4b, Wbp1, Avp, Aga, Dlk1, Tril, Utp15, Gpc3, Tmem190, Stard3nl, Sell,
Creb1, Fkbp6, Pdik1l, Serpine1, Nnat, Fam13c, Sh3yl1, Gpx3, Tubg2, Npr2, Canx, Glra3, Myd88, E2f1, OR4C45, Rabif, Tmlhe, Erp44, Marchf7, Arl10, Derl2, Gabrg3, Gprasp1, Prpsap1, Dlec1,
Ssbp4, Ngb, Ddc, Aadac, Rnpc3, Cln3, Clca2, Cd99l2, Abcb10, Wsb1, Alppl2, Ctxn2, Ulk3, Aff4, Fscn2, Nipal4, AW554918, Sgcg, Ndn, Tcea2, Unk, Oprd1, Ctsk, Sfpq, Psmb11,
Mogat1, Crb1, Tac2, Dlx1, P2ry6, Scml4, Itm2c, Gnb2, Marcksl1, Rarres2, Tnfaip6, Dppa4, Gsx1, Oxt, Plxnb2, Lztfl1, Bub3, Trappc5, Rftn1, Ar, Trh, Tfcp2, Oprm1, Rgs16, Ifnar1,
Ccn4, Hoxa3, Tmpo, Ppp1r14c, Ipo9, Adgrg1, Nol3, Fmo1, Gpr85, Etfa, Gdpd2, Mcub, Fhl1, Txndc5, Mmachc, Mansc1, Foxj1, Kcne4, Tm4sf20, Ccdc180, Senp7, Dpysl5, Rhbdd2, Zmym3, Castor1,
Spink5, Aatf, Ddx19b, Il4ra, Gtf3c5, Anapc4, Hs6st2, Usp27x, Ift81, Actrt2, Eef1a1, Gad2, Cdkn2c, Vipr2, Mesd, Pcdh17, Rbbp6, Ccnj, Foxl1, Itgb7, Sod3, Coq8b, Ddx39b, Nr1d1, Acadvl,
Fbxo10

Down-regulated or lower (300):
Nol8, Adamts17, Usp49, Prkag1, Zar1, Mlxip, Fbxo43, Pacrg, Kcna6, Edn3, C1qtnf12, Il12rb1, Mapkapk3, Cd164l2, Btbd1, Man2a1, CCT8L2, Ypel4, ZNF180, Lmnb1, Ranbp3, Asap1, Dmgdh, Serpini1, Zc3hav1,
Ramac, Rcbtb1, Ankrd40, Fgfbp3, Casz1, Zfp526, Smc2, Gna12, Gpr152, Trim33, Tob2, Sae1, Acvr1c, Ahr, Rwdd1, Ttll7, Tfec, Gpatch2, Dnai1, Mtpap, Clec14a, Epn3, Rrp1b, Rlim, Cps1,
Trim50, C1ORF27, Unc50, Zfp212, Ccdc43, Porcn, C1ORF131, ZNF184, Ptges, Fxyd3, Syce2, Kcna1, Cdk5rap2, Actl6a, Arhgef37, Nek7, ZNF174, Shisa4, Ccdc68, Pccb, Odad1, Cry1, Nt5c1a, Cdk14, Otop3,
Snap23, Herpud2, Slc25a37, Ttc23, Tk1, Soat1, Braf, Acvr1, Pde7a, Rbm28, Dna2, Septin7, Cep72, ZNF35, Ppp2r2d, Nkiras1, Mrgprf, Ddr2, Ube2b, Kpna2, Mthfd1, Eppk1, Atg9a, Sypl2, Shb,
Hcfc1r1, Zdhhc24, Kcnj11, Gpatch8, Clip1, Shmt2, Tbp, Rxfp4, Enpp1, Gpr12, Rab8a, Insr, Mthfd2l, Tmem87a, Nln, Irf9, Arhgef2, Exoc2, Coasy, Dnpep, Ro60, Mrpl3, Psmc1, Dapk3, Ddhd2,
Slc37a4, Dpp7, Cisd3, Pcdha12, Jag1, Tsnaxip1, Fndc5, Chchd7, Csgalnact2, Tusc1, Cthrc1, Or51i1, Zbtb7b, Rsl24d1, Cep43, Skp2, Lyrm1, Ints6l, Map1lc3a, Tmed7, Eno1, Cog6, Asprv1, Nom1, Scnn1b,
Nxph1, C2cd3, Idi1, Krt18, Nipa1, Ndufaf4, Uspl1, Nme6, Mcc, Rc3h1, Rassf5, Taok3, Uros, Gpr155, OR7A17, Cndp2, C15ORF59, Rabgef1, Acp3, Hoxb9, Triap1, Slc34a3, Pgp, Dph1, Mbd1,
Plpp6, Zbtb26, Diras2, Adap1, Nploc4, Scn1a, Fcer1a, Pdzd8, Mfap4, Erbin, Ubxn7, Stk39, Kansl1l, Epha8, Ppp2r5e, Coro1b, Trnp1, pc, Pygo2, Slc10a5, Mphosph8, Adam18, Ruvbl1, Snf8, Cacng7,
Eid2, Gcdh, Tmem184c, Rel, Snx7, Etv1, Ttc33, Mia2, TRIM6-TRIM34, Tgfbr3, Mthfs, Hephl1, Eny2, Bap1, Zc3h4, Smad1, Lmod2, Ttc39b, Ntng2, Pcdhb11, Slc36a1, Cnst, Paqr9, Pmm1, Tmem69,
Mark2, Tlr3, Rab3ip, Kctd15, Ak3, Rab23, Fabp1, Gtf2e1, Sack1g, Stag1, Cox7a1, Cftr, Kif20a, Sftpa1, Zfp322a, Sun2, Hpn, Ugt1a6a, Abt1, C10ORF107, Eif2ak1, Fbxl14, C5ORF28, Pif1, Tsen54,
C2ORF69, Acad11, Sowahd, Zbtb10, Rp1, Mrpl55, Itpkc, St3gal6, Prss36, Ucp3, Diaph1, Mrpl21, Ddx21, Kcnd1, Pde3a, Trak1, Eri2, Gtf2a1l, Cep76, C17ORF50, Wfdc8, Sack1d, Rapgef3, C8ORF82, Pin4,
Mtch2, Apobec4, Fam131b, Sgo1, C1ORF86, Dcaf6, Zfp592, Nudt12, Acox2, Aqp11, Pkd2, Kcnc3, Elp4, Pklr, Pax5, Ndufb3, C1ORF159, Stat5a, Ganc, Samm50, Gzmk, C1ORF216, Pank1, Nsun6, Pdcd10
